TG(20:3(5Z,8Z,11Z)/18:4(6Z,9Z,12Z,15Z)/20:4(5Z,8Z,11Z,14Z))
Homo sapiens, Harmonizome dataset HMDB Metabolites of Enzymes

Link: http://www.hmdb.ca/metabolites/HMDB51308
Set type: metabolite
Association: protein-metabolite associations by manual literature curation
Measurement: association by literature curation

Genes (34):
- APOA1 (apolipoprotein A1)
- APOA4 (apolipoprotein A4)
- APOA5 (apolipoprotein A5)
- APOB (apolipoprotein B)
- APOC3 (apolipoprotein C3)
- APOE (apolipoprotein E)
- CD36 (CD36 molecule (CD36 blood group))
- CEL (carboxyl ester lipase)
- CES1 (carboxylesterase 1)
- CETP (cholesteryl ester transfer protein)
- CPT1A (carnitine palmitoyltransferase 1A)
- CPT1B (carnitine palmitoyltransferase 1B)
- CPT2 (carnitine palmitoyltransferase 2)
- DGAT1 (diacylglycerol O-acyltransferase 1)
- DGAT2 (diacylglycerol O-acyltransferase 2)
- LIPA (lipase A, lysosomal acid type)
- LIPC (lipase C, hepatic type)
- LIPE (lipase E, hormone sensitive type)
- LIPF (lipase F, gastric type)
- LIPG (lipase G, endothelial type)
- LPL (lipoprotein lipase)
- MGLL (monoglyceride lipase)
- MOGAT1 (monoacylglycerol O-acyltransferase 1)
- MOGAT2 (monoacylglycerol O-acyltransferase 2)
- MOGAT3 (monoacylglycerol O-acyltransferase 3)
- MTTP (microsomal triglyceride transfer protein)
- P4HB (prolyl 4-hydroxylase subunit beta)
- PLB1 (phospholipase B1)
- PNLIP (pancreatic lipase)
- PNLIPRP1 (pancreatic lipase related protein 1)
- PNLIPRP2 (pancreatic lipase related protein 2 (gene/pseudogene))
- PNPLA3 (patatin like domain 3, 1-acylglycerol-3-phosphate O-acyltransferase)
- PNPLA4 (patatin like domain 4, phospholipase and triacylglycerol lipase)
- SLC27A1 (solute carrier family 27 member 1)
